# autosomal recessive intellectual developmental disorder

Organism: Danio rerio
Source: Alliance of Genome Resources disease annotations
Evidence codes: IEA electronic annotation

A intellectual disability characterized by an autosomal recessive inheritance pattern.

Associated genes (18):
- ascc3 (activating signal cointegrator 1 complex subunit 3): implicated via orthology, IEA based on ASCC3 (Hsa)
- casp2 (caspase 2, apoptosis-related cysteine peptidase): implicated via orthology, IEA based on CASP2 (Hsa)
- cntnap1 (contactin associated protein 1): implicated via orthology, IEA based on Nrx-IV (Dme)
- cntnap2a (contactin associated protein 2a): implicated via orthology, IEA based on Nrx-IV (Dme)
- cntnap2b (contactin associated protein 2b): implicated via orthology, IEA based on Nrx-IV (Dme)
- cntnap3 (contactin associated protein family member 3): implicated via orthology, IEA based on Nrx-IV (Dme)
- cntnap5a (contactin associated protein family member 5a): implicated via orthology, IEA based on Nrx-IV (Dme)
- cntnap5b (contactin associated protein family member 5b): implicated via orthology, IEA based on Nrx-IV (Dme)
- crbn (cereblon): implicated via orthology, IEA based on Crbn (Mmu), ohgt (Dme)
- dhx9 (DExH-box helicase 9): implicated via orthology, IEA based on DHX9 (Hsa)
- pgap1 (post-GPI attachment to proteins inositol deacylase 1): implicated via orthology, IEA based on PGAP1 (Hsa)
- pigg (phosphatidylinositol glycan anchor biosynthesis class G (EMM blood group)): implicated via orthology, IEA based on PIGG (Hsa)
- pus3 (pseudouridylate synthase 3): implicated via orthology, IEA based on PUS3 (Hsa)
- sgsm3 (small G protein signaling modulator 3): implicated via orthology, IEA based on SGSM3 (Hsa)
- tpra (translocated promoter region a, nuclear basket protein): implicated via orthology, IEA based on TPR (Hsa)
- tprb (translocated promoter region b, nuclear basket protein): implicated via orthology, IEA based on TPR (Hsa)
- wdr11 (WD repeat domain 11): implicated via orthology, IEA based on WDR11 (Hsa)
- zc3h14 (zinc finger CCCH-type containing 14): implicated via orthology, IEA based on Nab2 (Dme)

Further genes annotated to more specific terms (122):
zbtb11, tusc3, man1b1a, inpp4ab, rbl2, ndst1a, mboat7, fsd1l, gemin4, ints11, cc2d1a, kcnma1b, washc4, pus7, tecra, tecrb, wars2, snx27a, fam177a1b, gemin5, tiam1a, elp2, vars1, jkamp, trmt1,
kdm5bb, grin1b, sars1, lman2lb, psmc1a, taf2, kdm5ba, pan2, ferry3, cacna2d2b, herc2, pidd1, lingo1a, ndst1b, mettl5, ank3b, st3gal3b, tbcd, med23, tnikb, gpt2, unc13a, cdk10, tti2, spout1,
gria1b, fam177a1a, apc2, camk2a, ank3a, st3gal3a, pigc, trappc12, gon4lb, pigw, tnika, pigo, snx27b, pgap2, trappc6b, fbxo31, fmn2b, lingo1b, tiam2a, cradd, prss12, kptn, adat3, nsun2, eipr1,
lman2la, tmx2b, elfn1a, cep104, slc6a17, eefsec, man1b1b, impa1, edc3, epg5, lins1, alkbh8, lsm1, psmc1b, eef1db, hnmt, grik2, pigv, elfn1b, rps6kc1, flvcr1, ufc1, gtf3c3, tbck, tmx2a,
fmn2a, rsrc1, gria1a, tiam1b, grin1a, eif3f, inpp4aa, eef1da, trappc6bl, kcnma1a, cacna2d2a, kics2, nsun6, gon4la, rusc2, taf13, pgbd5, nav3, mettl23, pgap3, slc1a4, naa20

Identifier: DOID:0060308
Synonyms: autosomal recessive mental retardation; autosomal recessive non-syndromic intellectual disability; autosomal recessive non-syndromic mental retardation
Parent terms: is a autosomal recessive disease; is a intellectual disability
Child terms with annotated genes: neurodevelopmental disorder with microcephaly, absent speech, and hypotonia (1); neurodevelopmental disorder with seizures and impaired intellectual and language development (1); neurodevelopmental disorder with parkinsonism or other movement abnormalities (1); Damseh-Danson neurodevelopmental disorder (2); neurodevelopmental disorder with microcephaly, epilepsy, and brain atrophy (2); infantile hypotonia with psychomotor retardation and characteristic facies-3 (1); autosomal recessive intellectual developmental disorder 82 (1); autosomal recessive intellectual developmental disorder 83 (1); Brunet-Wagner neurodevelopmental syndrome (1); neurodevelopmental disorder with hypotonia, epilepsy, and absent speech (1); neurodevelopmental disorder with spasticity and poor growth (1); early onset progressive encephalopathy with brain atrophy and thin corpus callosum (1); hyperphosphatasia with impaired intellectual development syndrome (5); neurodevelopmental disorder with cerebellar atrophy and motor dysfunction (1); neurodevelopmental disorder with language delay and seizures (3); spastic tetraplegia, thin corpus callosum, and progressive microcephaly (1); neurodevelopmental disorder with spastic paraplegia and microcephaly (1); neurodevelopmental disorder with seizures, hypotonia, and variable spasticity (1); neurodevelopmental disorder with spasticity, thin corpus callosum, and decreased brain white matter (1); developmental delay with variable cardiac and renal congenital anomalies and dysmorphic facies (1); Al Kaissi syndrome (1); autosomal recessive neurodevelopmental disorder with or without hyperkinetic movements and seizures (2); cerebellar atrophy, developmental delay, and seizures (2); cerebellar atrophy with seizures and variable developmental delay (2); early-onset progressive encephalopathy with brain atrophy and spasticity (1); mitochondrial neurodevelopmental disorder with abnormal movements and lactic acidosis, with or without seizures (1); neurodevelopmental disorder with microcephaly, ataxia, and seizures (1); neurodevelopmental disorder with microcephaly, seizures, and cortical atrophy (1); Dursun-Ozgul neurodevelopmental syndrome (2); FICUS syndrome (1); Li-Takada-Miyake syndrome (2); neurodevelopmental disorder with dysmorphic facies, brain anomalies, and seizures (1); neurodevelopmental disorder with growth impairment, quadriparesis, and poor or absent speech (2); neurodevelopmental disorder with poor growth, seizures, and brain abnormalities (1); neurodevelopmental disorder with poor or absent speech, dysmorphic facies, and behavioral abnormalities (1); neurodevelopmental disorder with progressive spasticity and brain abnormalities (1); neurodevelopmental disorder with seizures, spastic tetraparesis, and vision impairment (1); neurodevelopmental disorder with thin corpus callosum, hypotonia, and absent language (2); neurodevelopmental disorder with white matter abnormalities and gait disturbance (2); neurodevelopmental disorder with microcephaly, cortical malformations, and spasticity (2); autosomal recessive intellectual developmental disorder 61 (1); autosomal recessive intellectual developmental disorder 72 (1); Rafiq syndrome (2); neurodevelopmental disorder with brain abnormalities, poor growth, and dysmorphic facies (1); autosomal recessive intellectual developmental disorder 1 (1); autosomal recessive intellectual developmental disorder 2 (1); autosomal recessive intellectual developmental disorder 3 (1); autosomal recessive intellectual developmental disorder 12 (2); autosomal recessive intellectual developmental disorder 5 (1); autosomal recessive intellectual developmental disorder 6 (1); autosomal recessive intellectual developmental disorder 7 (1); autosomal recessive intellectual developmental disorder 14 (2); autosomal recessive intellectual developmental disorder 18 (1); autosomal recessive intellectual developmental disorder 27 (1); autosomal recessive intellectual developmental disorder 34 (1); autosomal recessive intellectual developmental disorder 37 (2); autosomal recessive intellectual developmental disorder 38 (1); autosomal recessive intellectual developmental disorder 39 (1); autosomal recessive intellectual developmental disorder 40 (1); autosomal recessive intellectual developmental disorder 41 (1)
